Organism: Rattus norvegicus
Source: miEAA, miRWalk GO mature

microRNAs (4):
- rno-miR-124-3p
- rno-miR-290
- rno-miR-133a-3p
- rno-miR-29b-3p

microRNA set: GO0042277 peptide binding
